Organism: Rattus norvegicus
Source: TISSUES (Jensen lab), knowledge channel; confidence from 1 to 5
Aspect: BrendaTissueOBO

Genes annotated directly (1):
- Spink1 (serine peptidase inhibitor, Kazal type 1): confidence 4, UniProtKB-RC

Term: seminal vesicle
Either of a pair of glandular pouches that lie one on either side of the male reproductive tract and in the human male secrete a sugar- and protein-containing fluid into the ejaculatory duct.
Identifier: BTO:0001234
Parent terms: is a internal male genital organ
